Paraburkholderia phytofirmans PsJN: curated Gene Ontology annotations
Source: UniProt-GOA
Evidence codes: ISS sequence or structural similarity

L-tryptophan catabolic process (biological process, GO:0006569)
- kynA (Tryptophan 2,3-dioxygenase): involved in, ISS
- kynB (Kynurenine formamidase): involved in, ISS

glycerol metabolic process (biological process, GO:0006071)
- glpK (Glycerol kinase): involved in, ISS

L-tryptophan 2,3-dioxygenase activity (molecular function, GO:0004833)
- kynA: enables, ISS

arylformamidase activity (molecular function, GO:0004061)
- kynB: enables, ISS

glycerol kinase activity (molecular function, GO:0004370)
- glpK: enables, ISS

heme binding (molecular function, GO:0020037)
- kynA: enables, ISS

protein homodimerization activity (molecular function, GO:0042803)
- hemF (Oxygen-dependent coproporphyrinogen-III oxidase): enables, ISS

transaldolase activity (molecular function, GO:0004801)
- tal (Transaldolase): enables, ISS
